# protein-transport

Organism: Homo sapiens
Source: Harmonizome dataset Phosphosite Textmining Biological Term Annotations
Set type: biological term
Association: protein-biological term associations by occurrence of biological term in abstracts of publications describing phosphosite on protein
Measurement: association by text-mining

The directed movement of proteins into, out of or within a cell, or between cells, by means of some agent such as a transporter or pore. (Gene Ontology, GO_0015031)

Genes (890):
PTEN, ABCG2, BUB1B, SIK2, S100A9, DYNLT1, RUNX3, DRD1, LAMTOR5, ARHGEF2, SSTR2, ANP32A, MAPK8, DTNB, DDR2, PTPN6, SH2B1, ARHGEF7, TNFAIP1, LRP2, MITF, PRKCZ, CFL1, STK4, NEDD4L,
PGRMC1, SMAD2, DOK2, GRM7, PDC, SLC6A12, GRIN1, DAPK3, EPOR, NFATC4, H3C1, CDKN1B, PFKFB2, RAD9A, NF2, CTNNB1, MAPK7, MLXIPL, CORO7, BRCA1, GSK3A, PDX1, TP53BP1, FEN1, CLDN16,
STAR, PLN, LPXN, TAOK2, PRKCE, IL2RB, KSR1, KCNQ4, MYL12B, SIK1, ARFGEF1, NEDD4, SLC2A4, PRKCA, RALGAPA2, SNRK, SLC6A2, SGK1, TUBGCP6, HGS, RCC1, PDCD4, NPM1, KCND2, LMTK2,
TNP2, SLC12A6, RPS6KA1, LCK, TRPM6, ZC3HC1, TTK, RAB3IP, PPP1R14A, EXO1, DYNC1I1, WNK1, LLGL1, KEAP1, YAP1, CARM1, SYK, IGF1R, KCNN4, GPSM3, CDKN1A, OPRD1, FUS, KCNJ6, SLC12A5,
SLC12A2, CHEK1, BCL2, REPS2, MYC, EXOC7, EPHA2, CYTH1, ADD2, LGR5, RPS6, APC, KCNK2, GGA1, SSTR5, EIF4EBP2, SLC10A2, SORT1, EZR, LRP1, PPP1R13L, AURKC, SHC1, NR1H4, EGFR,
GJA8, LIME1, PDPK1, DCX, ATP7A, GRM5, PRKAR1A, MYL9, ATF2, USP4, MAP4, MDM4, CEBPB, KLF16, NR5A1, SREBF1, PLEKHG5, NCOR2, APP, CDK1, LIMK2, LY9, ILK, STXBP4, SLC6A6,
CDK5, OSBP, USP7, PDZD11, WASF2, RALBP1, VASP, FOXO1, GJB3, THOC5, NR2C1, VIPAS39, BACH2, RHOA, SLC9A3, NTRK3, PARN, PRKD1, PITPNB, GRIA2, SH2B2, CREB1, GATA2, PLCG1, MAPK9,
USF1, MAPK6, MAPK10, CREBBP, IGFBP3, NAXE, CYP1A1, YWHAZ, TUBG1, MDC1, DGKD, DLG4, LNPEP, ATP7B, PAK1, DCK, SLC9A1, RXRA, PPARA, ATXN3, MUC1, NPY1R, ABL1, ARHGDIA, HDAC6,
GCSAM, NHEJ1, ATP2A2, CLASP2, CUL5, NFATC2, GTF2I, BCL10, NSD2, LIMK1, DAB2, CBX1, ELK1, HORMAD1, ERBB2, BACE1, RBL2, MYLK, MTMR2, CRYAB, DAG1, RPS6KB1, NFATC1, CLTC, VAV1,
CHMP4C, CAV1, CUL3, MAPK1, PDE10A, AKT2, SLC1A2, RAN, CRY2, KDELR1, BCL2L1, ELAVL1, RUNX2, PPP1R1B, RANGAP1, PTBP1, STK3, BANP, SMAD3, LRP6, IL10RA, APOE, FAS, SHC3, AHR,
DGKA, CACNA1B, IRF5, PIK3R3, S100A11, WEE1, PPP1R12A, EPN1, RBX1, HDAC7, SUFU, MAPRE3, RBSN, KRT18, SLC14A2, EWSR1, MYBPC3, STIM1, PLCG2, SLC6A1, LIPE, STK11, MAPK3, CNN3, RAB11A,
NFKB1, SPHK2, FBXO4, DAPK1, GRIK5, CD1D, CHUK, FGD1, CBLB, PLD1, RPS6KB2, IL1A, ACAP1, DNM2, SCN5A, LASP1, LRRK1, PSEN1, HSF1, SMAD6, ABCB1, CCNB1, PSMA2, MARS1, LIMA1,
SPHK1, CYTH2, CDH2, COX5B, AP4E1, PARD3, PTPN5, KARS1, MCC, E2F4, SRCIN1, CDC25B, VIM, STAT5A, KCNJ10, PPP1CA, RABEP1, ADD1, RGS9, MARCKSL1, KCNQ2, PTTG1IP, TRPC6, MID1, RET,
COX5A, FZD3, IRF2BP2, KPNA2, NDEL1, TBC1D1, PRKCG, ID1, ATM, PAM, IGF2BP1, CERT1, CDCA8, PPARG, KIF13B, GRIA1, H2AX, GRIN2B, L1CAM, OLIG1, KIT, NUP153, PRKCB, SNAI1, ADRB2,
RHOT2, SLC25A4, PLSCR1, CETN2, TSPY1, PER2, BUB1, GSK3B, TRPV5, KIF17, SORL1, CDK2, RAB11FIP2, EIF4ENIF1, STAT5B, NBN, NGFR, NPHP1, AR, IKBKG, PML, CSF2RB, RHBG, USP8, HTT,
AP2M1, CPLX1, PLIN1, NOS2, MPZ, NDRG1, ZAP70, NOL3, DDX5, NCF1, LAT, RANBP3, ITCH, ITPR1, PIK3R1, PDE3B, RCAN1, HORMAD2, JAK1, APBB1, CANX, AQP4, C2CD5, TBX2, PTHLH,
PLA2G4A, CBL, FGF2, SNPH, CDCP1, KCNA2, NSUN2, GRIK2, KLC1, ESR2, SLC12A3, EXOC4, CCDC88A, MAPT, MYH9, PRDX6, AGA, GPR15, PHF20, KCNK3, DRD4, FANCE, STMN1, RPH3A, SSB,
PACS1, PSMC5, RPTOR, SNAP25, MC1R, NR1I3, KRT8, RPS5, PRKAR2B, JUN, PICK1, KDR, FXYD1, LRRK2, XBP1, SLC5A5, TIAM2, FADD, FLNA, XPO1, CAD, SLC23A2, BECN1, CDK9, CACNG2,
MT-CO2, MAP2K5, PEA15, KLC2, CAMK2A, SLC40A1, MET, PPP2CA, ERBB3, ACIN1, SPRY2, APTX, FLOT2, PRKCI, MSN, RGCC, MAPKAPK5, ABCA4, SIRT1, GAPDH, SMC1A, CSRP1, PITPNM1, RACGAP1, HTRA2,
AQP5, FOXO3, RELB, TP73, GJA1, SYN3, ATP1A1, VCP, TAB2, CSF1R, PIGR, CRHR1, HDAC5, USO1, TERT, NRIP1, WIPF1, CD4, ARAF, ANXA1, KIF23, VAV3, ESR1, SH3PXD2B, RIN1,
KCNQ3, LMNA, CCND2, CFTR, SLC4A4, VIPR1, NEFL, ACACA, BEST1, UIMC1, STX1A, DRD3, SOX9, FGFR3, CAMK2G, ESYT1, HMGN1, GRIN2C, SLC5A6, NACA, HMGB1, PRKD3, DBNL, USP10, TRPV6,
FOXG1, NCOR1, OPRL1, NOS3, MAP2K1, PSIP1, TJP2, PRKDC, PIN1, CASP7, ARHGAP35, GYS2, PKM, EIF6, FLOT1, PECAM1, STK39, SNX18, FCRL4, WASL, PRKN, RHOQ, SLC12A1, CAVIN1, MYO5A,
NR1I2, CD37, EIF4EBP1, BTK, MAP2K2, BLM, ABCA1, NHERF4, KLF10, KCNJ1, NOS1, NTRK1, LYN, MAPK8IP1, MTOR, SNAPIN, CLNS1A, FOXO6, STK17B, M6PR, CENPU, PLK1, JAK2, NABP2, STXBP3,
RGS10, SLK, RRN3, CD5, FRS2, IFI16, SLC22A1, CRKL, RBCK1, AQP2, IL16, GEM, GAB1, KIR2DL1, FOXL2, EEF2, ADRB1, IGF2R, LGALS3, MAP3K7, GRIP1, CYTH3, CDC6, KCNK9, PRKCD,
RAC1, TACC3, PXN, PPP3CA, LAT2, RELA, RIMS1, TBC1D4, RRAD, CRTC2, MAP3K11, LRATD1, NFKBIA, ATF1, VAMP4, STAG2, VCL, SMAD4, SNRNP70, SYN1, CCKAR, CBY1, SLC10A1, OSBPL9, SMPD1,
GORASP2, GAB2, PINK1, PGR, ILF3, PRKAA1, PPARGC1A, CA9, PFKFB1, PDGFRB, DLG1, EIF5, SLC38A3, LCP1, CEBPA, DAPP1, MDM2, NR4A1, PIKFYVE, AKT1, PHACTR3, SSBP3, HSH2D, GGA3, SLC6A4,
GYS1, ATR, VANGL2, ABCC1, RHO, CTTN, RYR2, NDC80, EEA1, CCNE1, RACK1, NONO, RB1, NR3C1, AQP1, HDAC4, INSR, RAF1, ARHGAP5, SPTLC1, DAXX, DDR1, ALOX5, CLIP1, MMP14,
DDI2, CYCS, STAT3, KCNAB2, CSF3R, HIF1A, CACYBP, RAD17, KCNJ16, IKBKB, SLC1A6, PIP5K1C, SNAP23, LMNB2, GOLGA2, STIP1, KRT17, CAMK2B, BANF1, HSPB6, FPR1, SRC, MAP2K4, REM1, TFEB,
VAMP2, STX17, SLC26A4, AATF, G6PD, GRIN2A, FOXO4, COX7C, PKDCC, DNM1, CAV2, DCP1A, PCBP1, AGTR1, PTPN11, SLC4A1, SLC1A1, COP1, ORAI1, EFNB1, MARK2, RHOT1, RNF7, WWOX, XPA,
KCNIP3, PTK2B, SLC9A5, GAP43, APBB2, SP1, CTNND1, KIF2C, POLR2A, OXSR1, NHERF1, BLVRA, PRKCQ, STAT6, FOXA2, BCL2L11, TPD52, SCNN1A, CD28, OSMR, ERCC6L, NTRK2, HDAC9, MVB12B, ADAM17,
STAT2, SRR, OCLN, SLC28A2, AFAP1, TRPV1, SGO1, SNTB2, FOS, ARFIP1, UHRF1, PKN1, MAP4K1, CAMK1, MRTFA, PER1, SLC4A3, OPTN, NTSR2, ARRB1, NSF, EIF4E, CDC25C, SMARCD3, REM2,
NPHS1, NKX3-1, GIT1, SCNN1B, NUP50, ANKRD2, MVB12A, ATXN1, CIITA, AKTIP, IRF3, TUBB, DYNC1LI1, NUMB, TRIP6, RAPGEF1, STAT1, CACNB2, SGK3, SFN, NOXA1, CCND1, GOLGA3, RDX, SMAD7,
RHOU, SLN, OPRM1, TAB1, AGAP2, SLC29A1, HRH1, CENPA, PRKAA2, KRAS, P2RY2, STXBP1, RPS3, RPS6KA5, ACACB, NMNAT1, MCM2, SLC6A3, ALK, SCNN1G, SLC18A3, ETV6, MIP, IRS1, VAX2,
TH, KIDINS220, SSH1, NSFL1C, MPL, CAMK2D, PTK2, SUGT1, MAPKAPK2, CD36, CPLX2, ATF4, HSPB1, SLC2A2, BACH1, CRK, PLK2, CLDN7, NFAT5, FTH1, MAPK14, PELI1, GRIA4, SAMSN1, CHEK2,
RPS6KA3, HDAC2, C5AR2, DCTN1, BAD, ANXA2, ITGB3, FGFR1, GDI1, NFATC3, SLC2A1, SNCA, MYO6, STK26, CDKN2D, BRAF, SLC18A2, SYN2, PPP1R1A, PI4KB, CLDN2, DNM1L, ANP32B, TP53, SYT12,
TFAP2A, BIRC5, HHEX, MAPK11, FLT1, ARNT, TICAM2, EIF2B5, EPHB1, CEACAM1, NRL, BAX, CCR5, STRADA, NFE2L2
